Organism: Homo sapiens
Source: Orphanet rare diseases and associated genes

Associated genes (1):
- SPRED1 (sprouty related EVH1 domain containing 1): disease-causing germline mutation(s), PMID:20945555

Disease: Legius syndrome
Legius syndrome, also known as NF1-like syndrome, is a rare, genetic skin pigmentation disorder characterized by multiple café-au-lait macules with or without axillary or inguinal freckling.
Identifier: ORPHA:137605
Parent terms: is a Genetic hyperpigmentation of the skin; is a Rare syndromic intellectual disability without multiple congenital anomalies/dysmorphic syndrome; is a RASopathy; is a Hyperpigmentation of the skin
